Gene set: IGHM
Species: Homo sapiens
Database: Harmonizome dataset Pathway Commons Protein-Protein Interactions
Description: immunoglobulin heavy constant mu. Immunoglobulins (Ig) are the antigen recognition molecules of B cells. An Ig molecule is made up of 2 identical heavy chains and 2 identical light chains (see MIM 147200) joined by disulfide bonds so that each heavy chain is linked to a light chain and the 2 heavy chains are linked together. Each Ig heavy chain has an N-terminal variable (V) region containing the antigen-binding site and a C-terminal constant (C) region, encoded by an individual C region gene, that determines the isotype of the antibody and provides effector or signaling functions. The heavy chain V region is encoded by 1 each of 3 types of genes: V genes (see MIM 147070), joining (J) genes (see MIM 147010), and diversity (D) genes (see MIM 146910). The C region genes are clustered downstream of the V region genes within the heavy chain locus on chromosome 14. The IGHM gene encodes the C region of the mu heavy chain, which defines the IgM isotype. Naive B cells express the transmembrane forms of IgM and IgD (see IGHD; MIM 1471770) on their surface. During an antibody response, activated B cells can switch to the expression of individual downstream heavy chain C region genes by a process of somatic recombination known as isotype switching. In addition, secreted Ig forms that act as antibodies can be produced by alternative RNA processing of the heavy chain C region sequences. Although the membrane forms of all Ig isotypes are monomeric, secreted IgM forms pentamers, and occasionally hexamers, in plasma (summary by Janeway et al., 2005).[supplied by OMIM, Aug 2010] (NCBI Entrez Gene Database, 3507)
Link: http://www.ncbi.nlm.nih.gov/gene/3507
Set type: interacting protein
Association: protein-protein associations from low-throughput or high-throughput protein-protein interaction data
Measurement: association by data aggregation

Genes (550):
ACADM, ACOX1, ACP3, ACTA2, ACTB, ACTBL2, ACTN1, AGL, AGO1, AGO2, AHCY, AHCYL1, AHCYL2, AHNAK, AIFM1, ALB, ALDH2, ALDH3A2, ALDH9A1, ALDOC, ALYREF, AMPD1, ANK2, ANXA1, ANXA2,
ANXA4, ANXA7, APOA1, APOBEC3B, APOL1, ARF1, ARID3A, ASPRV1, ATG3, ATG4B, ATG7, ATP5F1A, ATP5F1B, ATP5F1C, ATP5MG, ATP5PO, BAZ1B, BCKDHA, BLK, BLNK, BRIX1, BTK, BUB3, C18orf32, C1QBP,
C3, CAD, CALML3, CALML5, CALR, CAND1, CANX, CAPZB, CARM1, CAT, CBL, CBLB, CBR3, CCT2, CCT3, CCT4, CCT8, CD19, CD22, CD79A, CDC5L, CDK4, CDSN, CEP72, CFL1,
CIRBP, CLIC1, CLTC, CLTCL1, COPG1, COXFA4, CPSF6, CRKL, CSTB, CTPS1, CTR9, CTSA, CTSD, CUL3, CYP2C8, CYP4Z2P, DAPP1, DAZAP1, DCAF1, DCD, DDB1, DDOST, DDX1, DDX17, DDX21,
DDX3X, DDX5, DGAT2L7P, DHX15, DHX30, DHX9, DLAT, DLD, DNAJB1, DNAJB6, DNAJC10, DOK1, DSC1, DSC2, DSG1, DSP, DUT, ECH1, EEF1A1, EEF1A2, EEF1B2, EEF1G, EEF2, EFTUD2, EIF4A1,
EIF5A, EIF5A2, ELAVL1, ENO1, ENO2, EPDR1, EPPK1, ERCC1, ERCC4, EWSR1, EXOSC9, EZR, F7, FABP5, FAM91A1, FASN, FLCN, FLG, FLG2, FLNA, FLNB, FN1, FNIP1, FTSJ3, FUS,
FYN, G3BP1, GABARAP, GABARAPL1, GABARAPL2, GADD45A, GAPDH, GART, GFAP, GPC6, GRB2, GRWD1, GSK3B, GSN, GSTP1, GTF2I, GYG1, GYS1, H1-10, H1-2, H2AC4, H2BC13, H2BC21, H4C6, HACD3,
HADHA, HADHB, HBB, HNRNPA1, HNRNPA2B1, HNRNPA3, HNRNPAB, HNRNPC, HNRNPD, HNRNPDL, HNRNPF, HNRNPH1, HNRNPH2, HNRNPH3, HNRNPK, HNRNPL, HNRNPM, HNRNPR, HNRNPU, HNRNPUL1, HP, HPR, HPRT1, HSD17B10, HSD17B4,
HSP90AA1, HSP90AA2P, HSP90AB1, HSP90B1, HSPA1B, HSPA1L, HSPA4, HSPA5, HSPA6, HSPA7, HSPA8, HSPA9, HSPB1, HSPD1, HSPE1, HSPH1, IGF2BP1, IGF2BP3, IGHA1, IGHG1, IGHG2, IGKC, IGKV1-5, IGLC1, IGLL1,
ILF2, ILF3, IMPDH2, IPO5, IPO7, ITPR1, ITPR2, ITPR3, JCHAIN, JUP, KARS1, KBTBD6, KEAP1, KHSRP, KPNA1, KPNA3, KPNA4, KRT1, KRT10, KRT13, KRT14, KRT16, KRT17, KRT2, KRT24,
KRT3, KRT4, KRT5, KRT6A, KRT6B, KRT6C, KRT75, KRT76, KRT77, KRT82, KRT9, KYAT3, LDHA, LETM2, LGALS3BP, LGALS7B, LGMN, LMNA, LSM2, LYAR, LYN, MAGED1, MAPKAPK3, MATR3, MCM3,
MCM5, MDH2, MIF, MKLN1, MOV10, MSH2, MTHFD1, MYBBP1A, MYH11, MYH9, MYL6, MYO1C, NACA, NAP1L1, NBR1, NCAPD3, NCK1, NCOA7, NEDD4, NEK9, NIF3L1, NIPSNAP1, NIPSNAP2, NME1, NPM1,
NSMAF, NUCLEOLIN, NUDT1, NUDT21, NUP153, NUP210, NUP214, NUP50, NUP88, NXF1, OR5H6, PABPC1, PABPC4, PABPN1, PAICS, PAPPA, PCBD1, PCBP1, PCBP2, PDIA3, PDIA6, PFN1, PFN2, PGAM2, PGAM5,
PGK1, PHB1, PHGDH, PIK3AP1, PIK3CD, PIK3R1, PIP, PKM, PKP1, PLCG1, PLCG2, PLEC, PLOD1, PLOD3, PLS3, POF1B, POLR2A, PPIA, PPP2CA, PPP2R1A, PPP2R2B, PPP2R3A, PRDX1, PRDX2, PRDX3,
PRDX4, PRDX6, PRKCI, PRKDC, PRMT1, PRMT5, PRPF19, PRPF38B, PRPF39, PRPH, PRRC2C, PSMA6, PSMB1, PSMB2, PSMB5, PSMC3, PTBP1, PTK2, PWP1, QPCT, RAB15, RAB1A, RAB33B, RAB39A, RAB7A,
RANBP6, RANBP9, RANGAP1, RBBP4, RBBP6, RBM14, RBM34, RBM39, RBMXL2, RCBTB1, RCC2, RCN2, RDX, RFTN1, RO60, RPL10A, RPL10L, RPL11, RPL12, RPL13, RPL13A, RPL14, RPL15, RPL18, RPL19,
RPL21, RPL22, RPL23A, RPL24, RPL27, RPL3, RPL30, RPL31, RPL36, RPL4, RPL5, RPL6, RPL7A, RPL8, RPLP0, RPLP1, RPLP2, RPN1, RPS10, RPS13, RPS14, RPS16, RPS17, RPS18, RPS19,
RPS2, RPS20, RPS23, RPS24, RPS3, RPS4X, RPS5, RPS6, RPS7, RPS8, RPS9, RPTN, RSL1D1, RTCB, RUNX1, RUVBL2, S100A11, S100A16, S100A8, S100A9, SAMHD1, SDHA, SDHB, SEC23A, SEC24A,
SEC24B, SEC24C, SERBP1, SERPINA1, SERPINB13, SERPINB2, SERPINB3, SERPINB4, SERPINB5, SF3B3, SFN, SFPQ, SH3GL2, SH3KBP1, SHC1, SLC25A13, SLC25A3, SLC25A5, SLX4, SLX4IP, SMN2, SNRNP200, SNRNP70, SNRPB, SNRPC,
SNRPD1, SNRPD2, SNRPD3, SNRPE, SNRPG, SOS1, SPTAN1, SPTBN1, SQSTM1, SRMS, SRP14, SRRT, SRSF1, SRSF3, SRSF5, SRSF7, SSB, SSBP1, SSR4, STBD1, SUPT16H, SYNCRIP, TAF15, TAGLN2, TBC1D2B,
TCP1, TENM3, TEX10, TF, TFG, TGM1, TGM3, TIA1, TIAL1, TIAM1, TIMM44, TIMM50, TK1, TMED10, TMEM160, TNRC6B, TOP1, TRA2A, TRAP1, TRIM21, TUBA1C, TUBA4A, TUBB, TUBB1, TUBB4B,
TXN, U2AF2, U2SURP, UBA52, UBE2O, UBQLN4, UBR5, UFD1, VDAC2, VIM, VPREB1, VPREB3, VTN, WBP2, WDR11, WDR45B, WDR77, XRCC6, XRN2, YAE1, YTHDC2, YWHAB, YWHAE, YWHAZ, ZYX
